HP_DECREASED_CIRCULATING_CALCITRIOL_CONCENTRATION
Homo sapiens, MSigDB 2026.2.Hs, Human Phenotype Ontology

Decreased circulating calcitriol concentration. The concentration of calcitriol in the blood circulation is below the lower limit of normal. [https://orcid.org/0000-0002-0736-9199]

Exact source: HP:0012052

Members (7):
- CLDN16 (claudin 16)
- CYP27B1 (cytochrome P450 family 27 subfamily B member 1)
- CYP2R1 (cytochrome P450 family 2 subfamily R member 1)
- CYP3A4 (cytochrome P450 family 3 subfamily A member 4)
- DMP1 (dentin matrix acidic phosphoprotein 1)
- ENPP1 (ectonucleotide pyrophosphatase/phosphodiesterase 1)
- LRP5 (LDL receptor related protein 5)
